# GOBP_REGULATION_OF_GRANULOCYTE_DIFFERENTIATION

Organism: Homo sapiens
Source: MSigDB 2026.2.Hs, GO biological process

regulation of granulocyte differentiation

Members (15):
- ADIPOQ (adiponectin, C1Q and collagen domain containing)
- C1QC (complement C1q C chain)
- CEACAM1 (CEA cell adhesion molecule 1)
- EVI2B (ecotropic viral integration site 2B)
- HAX1 (HCLS1 associated protein X-1)
- HCLS1 (hematopoietic cell-specific Lyn substrate 1)
- IL5 (interleukin 5)
- INPP5D (inositol polyphosphate-5-phosphatase D)
- LEF1 (lymphoid enhancer binding factor 1)
- MIR486-1 (microRNA 486-1)
- PRDM16 (PR/SET domain 16)
- RARA (retinoic acid receptor alpha)
- RUNX1 (RUNX family transcription factor 1)
- TESC (tescalcin)
- TRIB1 (tribbles pseudokinase 1)

Exact source: GO:0030852
